tRNA aminoacylation
Drosophila melanogaster, Gene Ontology annotations

The chemical reactions and pathways by which the various amino acids become bonded to their corresponding tRNAs. The most common route for synthesis of aminoacyl tRNA is by the formation of an ester bond between the 3'-hydroxyl group of the most 3' adenosine of the tRNA and the alpha carboxylic acid group of an amino acid, usually catalyzed by the cognate aminoacyl-tRNA ligase. A given aminoacyl-tRNA ligase aminoacylates all species of an isoaccepting group of tRNA molecules.

Identifier: GO:0043039
Synonyms: aminoacyl-tRNA biosynthesis; aminoacyl-tRNA biosynthetic process; tRNA charging
Parent terms: is a tRNA metabolic process; is a amino acid activation
Child terms with annotated genes: tRNA aminoacylation for protein translation (38); glutaminyl-tRNAGln biosynthesis via transamidation (3)
Aspect: biological process
Evidence codes: IEA electronic annotation

Genes annotated directly: involved in, IEA (9):
- AlaRS (Alanyl-tRNA synthetase)
- AlaRS-m (Alanyl-tRNA synthetase, mitochondrial)
- alpha-PheRS (Phenylalanyl-tRNA synthetase, alpha-subunit)
- CG10802 (uncharacterized protein)
- GlnRS (Glutaminyl-tRNA synthetase)
- GluProRS (Glutamyl-prolyl-tRNA synthetase)
- GluRS-m (Glutamyl-tRNA synthetase, mitochondrial)
- PheRS-m (Phenylalanyl-tRNA synthetase, mitochondrial)
- ThrRS (Threonyl-tRNA synthetase)

Further genes annotated to more specific terms (32):
- ArgRS (Arginyl-tRNA synthetase)
- ArgRS-m (Arginyl-tRNA synthetase, mitochondrial)
- AsnRS (Asparaginyl-tRNA synthetase)
- AsnRS-m (Asparaginyl-tRNA synthetase, mitochondrial)
- AspRS (Aspartyl-tRNA synthetase)
- AspRS-m (Aspartyl-tRNA synthetase, mitochondrial)
- beta-PheRS (Phenylalanyl-tRNA synthetase, beta-subunit)
- CG8097 (uncharacterized protein)
- CysRS (Cysteinyl-tRNA synthetase)
- CysRS-m (Cysteinyl-tRNA synthetase, mitochondrial)
- GatA (Glutamyl-tRNA amidotransferase, subunit A)
- GatB (Glutamyl-tRNA amidotransferase, subunit B)
- GatC (Glutamyl-tRNA amidotransferase, subunit C)
- GlyRS (Glycyl-tRNA synthetase)
- HisRS (Histidyl-tRNA synthetase)
- IleRS (Isoleucyl-tRNA synthetase)
- IleRS-m (Isoleucyl-tRNA synthetase, mitochondrial)
- LeuRS (Leucyl-tRNA synthetase)
- LeuRS-m (Leucyl-tRNA synthetase, mitochondrial)
- LysRS (Lysyl-tRNA synthetase)
- MetRS (Methionyl-tRNA synthetase)
- MetRS-m (Methionyl-tRNA synthetase, mitochondrial)
- ProRS-m (Prolyl-tRNA synthetase, mitochondrial)
- SerRS (Seryl-tRNA synthetase)
- SerRS-m (Seryl-tRNA synthetase, mitochondrial)
- Slimp (Seryl-tRNA synthetase-like insect mitochondrial protein)
- TrpRS (Tryptophanyl-tRNA synthetase)
- TrpRS-m (Tryptophanyl-tRNA synthetase, mitochondrial)
- TyrRS (Tyrosyl-tRNA synthetase)
- TyrRS-m (Tyrosyl-tRNA synthetase, mitochondrial)
- ValRS (Valyl-tRNA synthetase)
- ValRS-m (Valyl-tRNA synthetase, mitochondrial)
